GO term: interleukin-15-mediated signaling pathway
Species: Sus scrofa
Database: Gene Ontology annotations
Description: The series of molecular signals initiated by interleukin-15 binding to its receptor on the surface of a target cell, and ending with the regulation of a downstream cellular process, e.g. transcription.
Identifier: GO:0035723
Synonyms: IL-15-mediated signaling pathway; interleukin-15-mediated signalling pathway
Parent terms: is a cytokine-mediated signaling pathway; part of cellular response to interleukin-15
Aspect: biological process
Evidence codes: IBA biological aspect of ancestor; IEA electronic annotation; ISS sequence or structural similarity

Genes annotated directly (2):
- IL15 (interleukin 15): involved in, ISS
- CD4 (CD4 molecule): involved in, IBA; IEA

Genes annotated directly: involved in, IEA (5):
STAT5A, IL2RG, JAK1, JAK3, IL2RB
